Transcription factor: Atf7ip (activating transcription factor 7 interacting protein)
Species: Mus musculus
Database: TransmiR v3, ChIP-seq

Level 1: binding at a predicted promoter (2):
- mmu-mir-8115
- mmu-mir-101c

Level 2: binding at a promoter supported by high-throughput data (1):
mmu-mir-324
